Organism: Homo sapiens
Source: miEAA, NPInter precursor

microRNAs (6):
- hsa-mir-181c
- hsa-mir-181d
- hsa-mir-448
- hsa-mir-411
- hsa-mir-194-2
- hsa-mir-222

microRNA set: STMN1
